transcription by RNA polymerase III
Candida parapsilosis CDC317, Gene Ontology annotations

The synthesis of RNA from a DNA template by RNA polymerase III, originating at an RNAP III promoter.

Identifier: GO:0006383
Synonyms: transcription from Pol III promoter; transcription from RNA polymerase III promoter
Parent terms: is a DNA-templated transcription
Child terms with annotated genes: transcription initiation at RNA polymerase III promoter (6); termination of RNA polymerase III transcription (1)
Aspect: biological process
Evidence codes: IEA electronic annotation

Genes annotated directly: acts upstream of or within, IEA (7):
CPAR2_601500, RPC19, RPC40, CPAR2_802960, RPC53, RPC31, CPAR2_401530

Further genes annotated to more specific terms (7):
- BRF1 (transcription factor TFIIIB subunit)
- CPAR2_204540 (DNA-directed RNA polymerase III core subunit)
- CPAR2_400480 (transcription factor TFIIIC subunit)
- CPAR2_401940 (transcription factor TFIIIC subunit)
- CPAR2_803330 (transcription factor TFIIIC subunit)
- PZF1 (Pzf1p)
- TFC4 (transcription factor TFIIIC subunit)
